Compound: clofibrate
Species: Homo sapiens
Database: DSigDB
Evidence: ChEMBL activity

Targets (8):
- CDK1 (cyclin dependent kinase 1)
- CFL1 (cofilin 1)
- CYP1A2 (cytochrome P450 family 1 subfamily A member 2): AC50 12589.2 nM
- CYP2C19 (cytochrome P450 family 2 subfamily C member 19)
- CYP2D6 (cytochrome P450 family 2 subfamily D member 6 (gene/pseudogene))
- CYP3A4 (cytochrome P450 family 3 subfamily A member 4): Potency 10000.0 nM
- JUN (Jun proto-oncogene, AP-1 transcription factor subunit)
- TP53 (tumor protein p53)
